Cell type: Plasmacytoid dendritic cell(pDC), Lung, HPV-driven malignancy
Species: Mus musculus
Database: CellMarker 2.0
Cell Ontology: CL:0000784
Papers: ATR inhibition potentiates the radiation induced inflammatory tumor microenvironment. Clinical cancer research : an official journal of the American Association for 2019 (PMID 30770349)
Tissue: Lung
Condition: HPV-driven malignancy

Marker genes (1):
- Ptprc (protein tyrosine phosphatase receptor type C): reported as B220; experiment (PMID 30770349)
